Kinase: MYLK2 (myosin light chain kinase 2)
Species: Homo sapiens
Database: KEA3, Cheng.KSIN library
Content: kinase-substrate interactions compiled by Cheng and colleagues

Substrates (6):
CRY1, MAP4K5, MAPK8, PPP2R1B, RIPK3, ZNF396
